Primordial germ cell (PGC), Sperm
Homo sapiens, CellMarker 2.0

Cell Ontology: CL:0000586
Papers: Spermatogonial stem cell: updates from specification to clinical relevance. Human reproduction update 2019 (PMID 30810745)
Tissue: Sperm
Condition: normal

Marker genes (2):
- NANOG (Nanog homeobox): experiment (PMID 30810745)
- POU5F1 (POU class 5 homeobox 1): reported as OCT4; experiment (PMID 30810745)
